glutamine metabolic process
Homo sapiens, Harmonizome dataset GO Biological Process Annotations 2023

The chemical reactions and pathways involving glutamine, 2-amino-4-carbamoylbutanoic acid. (Gene Ontology, GO_0006541)

Link: http://amigo.geneontology.org/amigo/term/GO_0006541
Set type: biological process
Association: gene-biological process associations from curated gene annotations
Measurement: association by literature curation

Genes (14):
ARHGAP11B, CAD, CPS1, GLS, GLS2, GLUD1, GLUL, GLYATL1, GLYATL1B, LGSN, NIT2, SIRT4, SLC38A1, UCP2
